Organism: Homo sapiens
Source: ImSig immune signatures

Genes (58):
CALML4 CD302 TMEM170B CD300LF HCK EMILIN2 FGR LDLRAD3 VCAN PSAP LRRC25 CTSD HMOX1 AIF1 SERPINA1 LILRB3 PRAM1 PLXDC2 CPVL PLXNB2 SLC24A4 PYCARD CD1D VSIR CFP
LST1 TPP1 GNS DMXL2 S100Z NFAM1 LILRB2 ASGR1 NLRC4 CD36 CD93 LILRA1 FES RHOG AGTRAP IRAK3 TIMP2 TGFBI KIAA0930 PILRA LILRA6 ANKRD50 GASK1B NOTCH2 EPB41L3
CD33 KCTD12 GRN THEMIS2 CSTA FCN1 CD14 SLC7A7

Gene set: Monocytes
